Organism: Rattus norvegicus
Source: Reactome, Enrichment Map gene sets
Note: members projected from human orthologs

Genes (7):
Ago1 Ago2 Ago3 Ago4 Tnrc6a Tnrc6b Tnrc6c

Pathway: Post-transcriptional silencing by small RNAs
Identifier: 10185535
